Organism: Homo sapiens
Source: Human Reference Atlas ASCT+B tables
Organ: peripheral nervous system
References: Waxman (2014) http://dx.doi.org/10.1038/nn.3602; http://dx.doi.org/10.1038/nn.3602; Dib-Hajj (2002) http://dx.doi.org/10.1016/S0166-2236(02)02150-1; http://dx.doi.org/10.1016/S0166-2236(02)02150-1; Haberberger (2019) https://doi.org/10.3389/fncel.2019.00271

Protein markers (1):
SCN11A

Cell type: sacral dorsal root ganglion Nav1.9 neuron, peripheral nervous system
Located in: Sacral dorsal root ganglion
